Organism: Mus musculus
Source: Enrichr library MGI Mammalian Phenotype 2017
Set type: genes associated with a phenotype

Genes (47):
Tyr, Spag9, Pts, Kitl, Src, Pmel, Ap3d1, Dock7, Rab27a, Rab38, Cidea, Corin, Atp7a, Tyrp1, Ggt1, Oca2, Fzd4, Fig4, Slc45a2, Mlana, Dct, Krt4, Dtnbp1, Myo5a, Mkln1,
Zeb1, Kit, Mlph, Vac14, Arcn1, Atp7b, Bloc1s6, Mitf, Rxra, Sox10, Pah, Hps4, Lyst, Szt2, Vps33a, Bcl2, Mcoln3, Snai2, Pomc, Slc7a11, Eed, Sox2

Gene list: MP:0000371 diluted coat color
